Disease: Penile intraepithelial neoplasia
Species: Homo sapiens
Database: DisGeNET, all sources
UMLS: C0347180
Class: Neoplastic Process

Score below 0.1, mostly text-mined (9):
CDKN2A, TP53, H3P10, AKT1, NDUFS4, PIK3CA, PIK3CB, PIK3CD, PIK3CG
